Gene set: upregulated SNc
Species: Homo sapiens
Database: Enrichr library Enrichr Users Contributed Lists 2020
Set type: gene lists contributed by users
Resource: https://maayanlab.cloud/Enrichr

Genes (280):
KCTD13 MYL12B PTP4A2 NDRG4 PEX11A DNPEP SCARB2 DYNC1LI2 TUBG1 PFN1 CKMT1B TMEM120A PDK2 GPR161 NDUFS7 GAD1 TKT PC VAMP2 SCN1A PPP1R1A CAMKK1 EEF2 DNM1 DLST
FURIN PSMC1 ALDH1A1 NTSR2 TNK2 ST13 THY1 CPLX1 KCNS3 CLTB ALAS1 IGF1R SRPK2 AKTIP ALDOC ATP6AP1 BIN1 MIF NCDN AIMP2 ACTG1 MIPEP GRIN3A CSNK2A3 G3BP2
PMEPA1 PIN1 DPYSL4 RAPGEF4 CAND1 CHGB ITPR1 MYL12A NEFH TUBA4A PRKCD DYNC1I1 IMPA1 UQCRFS1P1 NRGN MTCH2 RAB8B SLC12A5 ST13P4 CKMT1A MRPL11 IDH3G GOT2 SMARCB1 MTRF1L
PDHA1 ELP4 PLCG1 RNASEH2A NUP58 AKT1 ASB1 TXNL1 SLC4A3 KCNC1 PTH1R PKM STX5 PRPSAP2 VAT1 AIFM1 AZIN1 SMIM12 TPD52 CDC34 PTEN PMPCB WSB2 PDCL RPAP2
SLC11A2 ZNRF1 STX1B TGM4 HSD17B12 TRAPPC6B ATP2A3 GTF3C1 PEBP1 CADPS GRM1 CKB DPP3 GRIA1 LXN PCYT2 PSMD1 TRHR SOS1 MPHOSPH8 FKBP1B MFSD12 ALKBH7 SLC6A1 MYL1
FH GRINA MTMR7 LDHB FUCA1 TIMM17A MVK PTGFRN CREG1 YWHAB PGAM1 ARF5 CYC1 MRPS14 MMP16 MTOR CDS1 SLC25A11 EVL L1CAM MYL6B GAPDH SDHA MRPS31 SLC12A2
CNTN1 KTI12 CHMP1A ACHE CXXC5 NAPA HMG20B EIF2B1 PEA15 IDH1 RAB33B CNPPD1 SYN2 KLC1 SLC6A15 HGS UQCRFS1 SLC25A4 DLK1 NMT1 CSNK2A1 MAP6 ACADVL ALDOA DUS1L
CTSD MDH1 STXBP1 CUTA OXR1 PLS3 VPS4A SLC29A1 TAGLN3 ARFGAP2 PPP2CB CDC37 SLC25A3 PRKAR2B DDX46 DBNL DDOST BRAP DCLK1 TPM3 SLC1A1 EFTUD2 SYT12 CALCR GMPR
ANXA6 AUH PFKM ST13P5 STX8 RTCB FBXO2 PJA2 ATP2B3 ARL6IP4 KCNJ14 P4HB GDE1 GOLGA1 CAMK2D PGK1 FBXL14 PNPO GALT PREP TSPAN17 PI4KA NTAN1 GNE PDHB
ENO1 ITIH3 ADCY8 CAMKV MYBBP1A PSMD2 RHEB EDEM3 DDIT3 GPC6 PGAM4 SRSF11 ALDH3A2 LEMD2 ATP2A2 RPRD2 PRDX2 FBXW5 DNAJC5 TGFBRAP1 CAPN2 CMTM6 ATP2B2 RAB3C YWHAZ
KCNAB2 SH3GL1 ABAT GLS SNCA MGAT1 PSMB1 CPTP GRK5 MED4 EIF4EBP1 HPGDS SLC6A3 ACCS CAMK2B PDE2A IDH2 FDFT1 TUBGCP6 MPI CMC2 SNCG GRIN2C PPP5C MDH2
IQSEC1 KLF9 CTPS2 MAP2 PLCB4
